Organism: Mus musculus
Source: miEAA, GO Annotations indirect mature

microRNAs (19):
mmu-miR-150-5p, mmu-miR-378a-3p, mmu-miR-1896, mmu-miR-302b-3p, mmu-miR-3470b, mmu-miR-294-3p, mmu-miR-5127, mmu-miR-291a-3p, mmu-miR-434-3p, mmu-miR-295-3p, mmu-miR-3110-5p, mmu-miR-302a-3p, mmu-miR-302d-3p, mmu-miR-297a-5p, mmu-miR-1971, mmu-miR-105, mmu-miR-5125, mmu-miR-1981-5p, mmu-miR-3087-3p

microRNA set: scaRNA localization to Cajal body (GO:0090666)
